regulation of Toll signaling pathway (GO:0008592)
Drosophila melanogaster, FlyEnrichr library GO Biological Process GeneRIF Predicted zscore

Set type: genes predicted for the term from their co-expression with genes already linked to it

Genes (59):
RhoGEF2, pins, Pak3, chico, stac, Tak1, raw, IP3K2, Keap1, Hnf4, trr, kibra, kst, puc, SPR, gig, CG42637, PAPLA1, RtGEF, shn, spg, fray, Atg17, cher, Ptp4E,
Rel, Gyc76C, polybromo, Atg2, Snap24, how, Mbs, PGRP-LC, mop, dia, fwd, Myo31DF, Pax, Rok, koi, mbc, par-1, Stat92E, hop, Sara, l(2)gd1, Best1, Tg, Itpr, subdued,
PGRP-LF, GluRIIA, Myd88, Crag, Mondo, Su(dx), for, ens, pes
